# SAFB2 (scaffold attachment factor B2)

Organism: Homo sapiens
Source: ChIP-Atlas target genes
Method: ChIP-seq peaks within 1 kb of the transcription start site, averaged over public experiments; at most 1,000 genes are listed

Genes ranked by mean peak score (1000):
NPAS4, MTRNR2L8, IQSEC3, XKR7, MTRNR2L2, INSM2, HTR5A, RAB37, MRPL53, L1CAM, CELSR3, RANBP3, CPLX2, GLRA1, MTRNR2L9, BARHL1, CHGB, DALRD3, SCRT1, RGPD2, RGPD1, MRPL40, HIRA, SNAP25, EPHA10,
NTSR2, UBE2Q1, NBPF1, POMZP3, TOP3B, SCRT2, MED23, HPCA, ABCC6, LHFPL5, TNFRSF10B, EXOSC6, SRRM3, H4C12, NSFL1C, MAPK8IP2, DTD2, NOL7, STX16, FUS, HES3, PEX3, ADAT2, EIF4A3, HBQ1,
LZTR1, H4C11, RABGGTA, PSMF1, GCFC2, CHRNB2, HMGA1, CCDC92B, PLEKHM3, MRPL44, GTF3C3, CDIP1, HECTD1, DYNLT2, ERMARD, MTRNR2L10, SCFD1, NSUN5, RPL31, POLE4, WDR36, LEMD3, POLR2J3, PMS2, AIMP2,
IPO4, SPOP, NRL, NME1-NME2, NME1, DCAF11, RTL10, GNB1L, SPATC1L, NXF1, ANKRD36C, SLC7A6OS, PRMT7, DDX1, MTF2, FAM53C, CDC25C, DHRS4L2, TIGD1, LATS1, EIF4E2, RAB5IF, PRMT5, IRF9, CCDC88A,
RSPH3, PCNA, HEATR5A, KATNA1, ARL6IP1, FLOT1, METTL9, DNAJC6, RBM45, KCNK12, EPM2A, IKZF3, ZC3H6, NUP214, RFC1, FITM2, LRRC59, KANSL3, CSKMT, C11orf98, GRM1, THUMPD1, PTPRS, MTIF2, FANCA,
RBM28, MOB4, CCNC, GPCPD1, SST, KDM3A, TINF2, EBAG9, XYLB, G2E3, TSFM, MVD, CUL7, ABCB6, AARS2, ANKRD36, SAR1B, MFF, H4C15, H4C14, HDAC4, TMEM106B, ATIC, STAT3, RPL5,
RANBP2, HDAC2, SLC25A21, RAD50, CDK5RAP1, CACYBP, RNF130, HEMK2, OGDHL, MRPL3, ATXN2L, STX18, CERS6, ZNF219, LUC7L, DPY19L4, WDR74, SEH1L, NDUFAB1, PHF3, MBIP, LRRC37A3, ABCA3, C6orf89, SAYSD1,
PTPRN, PHF1, H1-2, ASNSD1, ASDURF, FANCL, KDM8, MMP24, DCPS, AATF, TEFM, CRKL, USPL1, NHLRC1, HMGB1, TM9SF1, UGGT1, SRSF2, MFSD11, AGPS, XPO5, TOB2, SCAND1, POLH, HAAO,
SNX5, MGME1, DCP1A, NEURL2, HSPE1-MOB4, HSPE1, HSPD1, CTSA, CHRM4, TRMT2A, RANBP1, MED15, P2RX6, DRG2, RWDD1, DHRS4, EAPP, MRPL58, PEX39, NUDT4, H4C3, RRN3, ODC1, DVL2, CEP295,
BRMS1L, ZBTB9, NUF2, MDP1, GOT2, GORASP2, TRMT6, SNRPB2, MCM8, MARCHF7, CMTR2, TTPAL, HERPUD1, FRA10AC1, IMPDH2, IGFBP1, TMEM230, KLF11, UNC80, SCGN, RMND5A, PIK3R3, PGRMC2, TUFM, TMEM179B,
SH2B1, PHOSPHO2, CFAP210, ANKAR, WTAP, SOD2, OPA1, GTF2H2C_2, DDIT4, COMMD1, CCT4, WDR35, SSBP1, TCFL5, POLR3E, SNF8, RAD54L2, PUM2, MFAP3, FAM114A2, MIA2, SRSF6, BIRC6, ZNFX1, VGF,
PARK7, XTBD1, AAR2, STK25, NDUFAF5, NAA20, ESF1, AIP, IFT38, ZNF74, PTDSS1, NDUFAF1, MTERF3, CNPY3, TRDMT1, TMEM242, PPIL2, CETN3, NANP, LOC112694756, ILF3, ZNG1E, ZNG1C, TBC1D13, NOC3L,
H4C2, SDF2L1, SCML1, NCOA3, NAGK, LRP2BP, ANKRD37, PET117, MAD1L1, KAT14, PALB2, DCTN5, EEF2K, DHDDS, COPS7B, ZNF337, RFC2, POLR2C, CEP68, USP15, TARS3, TSPAN10, FAABTP, NPLOC4, IMPA1,
EVI5, CSTF1, AURKA, ZSCAN12, GTF2H2C, B3GAT2, UCKL1, PPP4R3B, AKAP19, PABPN1, MTX2, HIBCH, CASC3, OXA1L, NET1, DHX40, ATRN, TRIM44, PMVK, JUNB, PGBD2, METTL5, SPNS1, SNRPB, MRPL19,
TTC4, TRIP4, ARFGAP3, HSPA1B, CNPPD1, ARL5A, NDUFS3, KBTBD4, GTF2H2, BAIAP2, MRM3, INTS12, GSTCD, GLOD4, THBS4, MTX3, ACIN1, NUDT15, NCOA5, MRPL33, ZNF23, TCAIM, H3C3, FAM227B, DTWD1,
CCDC107, TMEM41A, STMN3, SRP68, EIF2S2, E2F6, DDX18, COG7, ACTR5, WDSUB1, SLC12A5, CPPED1, AHI1, CALM1, C14orf119, ASF1A, USP4, SPOUT1, RNASEH2C, RBM18, PRKRA, PJVK, MRRF, ZNF84, RRP1B,
MRPL39, HSF2BP, COPS7A, SURF6, RPS3A, DUS1L, SNX17, EIF2B4, WDR43, STEAP1, SLC13A3, SCAMP5, MRPL17, GINS1, WASL, PTPN4, ATP7B, AMZ2, ALG11, ZCCHC3, THNSL1, TACO1, RPS15A, MARCHF8, PSMD6,
PRICKLE4, NOP14, GRK4, FRS3, CEP135, NT5DC1, CCDC43, ALAD, VPS16, UGT2B10, PRMT2, PCED1A, LTV1, ATP6V1B2, TBCD, SRSF7, SPTSSA, RALGAPA1, SLBP, ARL2BP, ANKEF1, ZNF783, SEC23A, FAM228B, CYB5R4,
CRBN, RSAD1, PYGB, MRPL45, HNRNPAB, EIF2B3, DNAH14, CDC73, MNAT1, EDC4, ZC3H15, TMEM222, SLC25A10, SLC24A1, INTS14, CDCA7, AGMAT, TMX4, PTP4A2, PKP4, MARCHF4, ZSWIM7, WASHC2C, TTC19, FERMT1,
POLDIP3, IKBKG, G6PD, CRLS1, TOMM34, PIGF, NABP1, LMCD1, FOXRED2, CRIPT, SRP54, KIF16B, FZD5, FAAH, DHRS4L1, SARAF, KIAA1586, RIF1, RDH14, GATAD2A, DIP2A, ATAD2B, TMEM186, PMM2, MRPL27,
FAM177A1, EME1, EIF3CL, EIF3C, ACSF3, ZC3H14, GGA2, VRK2, TFRC, OLA1, MYO1B, MET, LONP2, ABCC11, SNRPD1, SLC25A16, RPS7, MTRNR2L6, MRPS31, ADGRG6, ACBD6, THOC3, NUP153, WASHC4, TPH2,
SF3A3, NHEJ1, GTF3A, FOXJ3, ERLEC1, ASB3, TRIM4, SLC44A1, PPP3R1, GGACT, ATP5MC2, TOMM6, RNASEH1, POGK, KDM1A, CREBRF, VTA1, UBE2V2, SNAP47, SLC25A40, PPP1R3C, NMBR, NDUFAF6, LDHA, JMJD4,
G6PC3, DBF4, CYB561D1, CRNKL1, CFAP61, USP14, NDUFS7, MIEN1, FAN1, FAM120B, ESCO1, DUS2, DDX28, CBX1, PRKAG1, MRTFB, H1-4, CTNNB1, AP5S1, GSTA4, DHRS13, TMEM169, TBC1D32, TAF3, RINT1,
PECR, CCNL1, USP42, NUS1, GOPC, CD320, RMDN2, PSMD3, PRKDC, MRTO4, MCM4, EMC1, DNAJC11, TTLL4, SYP, SVOP, STK4, MOGS, GCAT, FBXO4, EIF2D, PTP4A1, PDP2, MIPOL1, HDDC2,
SCAMP3, PGBD5, NPRL2, H2BC18, CYB561D2, LUC7L2, C17orf75, FASTKD4, RNF146, NT5C, FBXL17, WDR27, TSN, PLD6, CBFB, C6orf120, C18orf21, AGA, TMEM181, SUMF2, SMIM13, CYREN, CDS2, RPS20, RPL37,
GOSR2, MAT2A, IFNGR1, HINT3, DDRGK1, ALKBH2, ZSCAN30, SRSF10, ACYP2, ACTR3, ZNF326, UTP11, RPS6, RNF43, EMC9, DCAF10, TTI2, RBBP9, ENOSF1, ZNF451, PCNX4, SACK1D, DR1, ATP5F1E, SLC25A13,
RLF, MXD1, ZNF212, TOB1, NOMO3, MTCH1, MRS2, MESP2, MCM9, BOD1L1, ANAPC11, ALYREF, ZNF446, SF3B6, NGDN, MTRFR, AP3S2, VPS9D1, SLC25A51, NRF1, NFKBIZ, SCAF11, RBM12, P4HA1, GXYLT1,
CPNE1, COCH, R3HCC1, MMAA, KIFC1, EIF1, CROT, APC, TOP1, SRSF1, SECISBP2L, PEDS1-UBE2V1, PEDS1, METTL21A, HPS5, H2AX, GTF2H1, ADI1, XRN2, TTC17, EFCAB13, CDC27, RSL1D1, PRRC2B, JPT1,
ISOC1, ENO1, COPS8, TATDN3, STX7, SEC24A, NSL1, CPQ, BLOC1S5, UTP3, TSEN54, TASP1, RPS15, PCBP2, NOB1, GMCL1, GEMIN2, CASKIN2, AGGF1, ZNF341, XKR9, UCHL5, RO60, LACTB2, IDI1,
DIABLO, CCDC83, UTP18, PLEKHG4, MBTD1, HOMEZ, H2BC5, FGFR1, TEX10, SMIM26, RPGRIP1L, PSMD9, NUP54, MPHOSPH10, MCEE, HPD, GSPT1, FTO, ANKRD36B, WRNIP1, STT3B, SMAD5, POLR1B, NFAT5, LOC100287896,
LIPT2, ARB2A, CYCS, VSNL1, VAPB, SOWAHC, SEPTIN10, PSMA1, PPIL4, NOXA1, MRPS23, LRRFIP2, CLEC16A, ZNF248, VWC2L, SIK2, ROMO1, NFS1, NFKBIA, LTBR, FBXO33, ERCC5, EIF2AK1, CLTC, R3HDM2,
MTHFS, CSE1L, ZNF26, TAF1B, SLC35F5, SF3B5, LNPK, DNAJC9, CCN2, ACSL3, RPS3, MORN2, MED4, H2BC17, H2AC17, ERN1, DSN1, DHX57, CLK1, VPS36, TRAPPC12, NOL11, MAZ, ERCC4, AP1G2,
ZNF786, STAT1, RRP15, PDK1, PCMTD2, NDUFA6, LRRC57, HAUS2, H3C2, DARS1, CFL2, CDKN2AIP, CBFA2T2, SEC14L1, RNF227, MSL2, METTL2A, LRP12, HEXD, COMMD2, YTHDF1, WDR11, VAMP1, TBL3, MANBAL,
FKBP1A, CRYZL2P-SEC16B, CNTRL, C5, TTC32, THUMPD2, PPP4R3A, POLG, MTHFD2L, COX16, ALDOA, AEBP2, ZNF425, ZNF398, ZBTB35, TBPL1, PPP1R15B, NDUFA5, H4C5, WDR45B, URGCP, UBE2D4, SESN1, PSMG4, MAK16,
GFM1, ABT1, SIRT5, PDXDC1, LAMP1, DNAJC10, BAG2, ALDH3A2, AFF4, SRD5A3, SMAP1, PM20D2, NOMO2, MTCH2, HM13, GCA, CHD8, ZNF397, SIRT1, PDE1C, NFE2L2, MYLIP, GALK2, DDX46, COPS2,
ZNF76, ZKSCAN8, ZCCHC7, TOMM5, NPM1, INPP1, DSTYK, TRIM26, TDRD7, RNF14, RIOK1, PSMG1, NUP42, FGFBP3, COQ9, CIAPIN1, CHGA, CAGE1, SPAG4, PCYOX1, PA2G4, ACAD9, ABHD12, USP40, TRA2B,
STXBP6, RPP21, RAP2B, NPPB, NCOA4, LEMD2, KCTD18, IQUB, HARS2, HARS1, GGT7, APOB, ZSCAN25, SMG1, PSMA6, PRKN, PCCA, PACRG, OXSM, NGLY1, MYH7B, MRPS33, MCUR1, GTF2E2, GSS,
GOLGA4, ZFYVE27, THEM4, RPL23, PPP1R3E, PKIG, MRPS5, KIAA1958, ERCC3, EMC8, COX4I1, HSDL2-AS1, C10orf88, ATR, AP3B2, TPM1, TM2D3, THOC1, RPL24, MRPS35, LAMTOR5, FAM133B, DST, BBS5, YWHAB,
TOMM22, SLC25A19, PLA2G12A, LAP3, CZIB, CCDC171, CALM2, ZBTB45, VPS52, TRMT61B, SERPINB9, RPS18, PGAM5, MSH2, GRPEL2, ATXN1L, ZNF846, TRIM25, THAP7, SPAG16, MAPK14, HNRNPH1, FN1, WFDC3, TTC31,
TAF5, SNRPC, PTPDC1, PPP1CB, NOP9, EXOC6B, DNTTIP1, DHRS1, CCDC142, UBE2Z, TRAF6, RAG1, PARL, KRABD2, ARHGAP26, USP36, PTPN18, PRDX1, NDST2, ING5, FAM185A, ELK4, XRN1, TVP23B, TRAPPC6B
